Rectal Polyp
Homo sapiens, Harmonizome dataset DisGeNET Gene-Disease Associations

Link: https://www.disgenet.org/browser/0/1/0/C0034887
Set type: disease
Association: gene-disease associations curated from genetic association studies
Measurement: genetic association by data aggregation from genome-wide association and other genetic association studies

Genes (12):
- MUTYH (mutY DNA glycosylase)
- ENG (endoglin)
- WIF1 (Wnt inhibitory factor 1)
- SMAD4 (SMAD family member 4)
- APC (APC regulator of Wnt signaling pathway)
- GREM1 (gremlin 1, DAN family BMP antagonist)
- CDKN2A (cyclin dependent kinase inhibitor 2A)
- SFRP2 (secreted frizzled related protein 2)
- BMPR1A (bone morphogenetic protein receptor type 1A)
- CD86 (CD86 molecule)
- CD80 (CD80 molecule)
- TGFB1 (transforming growth factor beta 1)
